Disease: syndromic X-linked intellectual disability Snyder type
Species: Homo sapiens
Database: Rat Genome Database disease ontology annotations
Description: A syndromic X-linked intellectual disability characterized by mild to profound intellectual disability, facial asymmetry, marfanoid habitus, asthenic habitus, unsteady gait, thickened lower lip, nasal dysarthic speech, narrow or cleft palate, osteoporosis, kyphoscoliosis, long great toes, short stature, pectus carinatum, and myopia that has material basis in mutation in the SMS gene on chromosome Xp22.
Identifier: DOID:0060802
Synonyms: MRXSSR; SMS-related condition; SMS-related disorder; Snyder-Robinson mental retardation syndrome; Snyder-Robinson syndrome; spermine synthase deficiency
Parent terms: is a syndromic X-linked intellectual disability; is a X-linked recessive disease
Evidence codes: EXP inferred from experiment; IAGP association of genotype and phenotype

Genes annotated directly (1):
- SMS (spermine synthase): EXP from CTD; IAGP from ClinVar; IAGP from OMIM; 6 more
